exogenous drug catabolic process (GO:0042738)
Danio rerio, FishEnrichr library GO Biological Process 2018

Set type: genes annotated to a Gene Ontology biological process

Genes (41):
cyp2aa1 cyp2aa11 cyp2aa12 cyp2aa2 cyp2aa3 cyp2aa4 cyp2aa7 cyp2aa8 cyp2aa9 cyp2ad2 cyp2ad3 cyp2ad6 cyp2ae1 cyp2j20 cyp2k16 cyp2k17 cyp2k18 cyp2k19 cyp2k20 cyp2k21 cyp2k22 cyp2k31 cyp2k6 cyp2k8 cyp2n13
cyp2p10 cyp2p6 cyp2p7 cyp2p8 cyp2p9 cyp2r1 cyp2u1 cyp2v1 cyp2x10 cyp2x12 cyp2x6 cyp2x7 cyp2x8 cyp2x9 cyp2y3 si:zfos-411a11
